Gene set: protein acetylation (GO:0006473)
Species: Danio rerio
Database: FishEnrichr library GO Biological Process GeneRIF Predicted zscore
Set type: genes predicted for the term from their co-expression with genes already linked to it

Genes (89):
actl6a, ajuba, akap12b, akt2, apela, arf1, aspm, atp2b1a, axin1, bptf, cad, carm1, ccnd1, ccne1, cdc25b, cdk2, cdt1, celf1, cemip2, chd7, chd8, ctbp1, ctcf, ctnnb2, dag1,
ddx39ab, ddx46, dkc1, dld, dlx4b, dtl, dvl2, ebf2, elavl1a, esco2, etv4, ezh2, fbl, fgfr1a, foxh1, gli2b, gpc4, gspt1l, hcfc1a, id1, igf2bp1, irf6, kat6a, lama1, lamb1a,
ncapd2, ncaph, nipblb, nolc1, nucleolin, pard6gb, pbx4, pcna, pias4a, plxnb2a.1, pou5f3, prim1, prpf8, rac1a, rad21a, rarab, ror2, ryk, sae1, sall4, scrib, smad5, smarca4a, smarcc1a, smo,
snai1a, snu13b, sox11b, sox19a, sppl3, ssrp1a, tp53, ttk, uhrf1, utp25, vangl2, wls, yap1, ybx1
